Organism: Danio rerio
Source: FishEnrichr library GO Biological Process 2018
Set type: genes annotated to a Gene Ontology biological process

Genes (13):
pparab sigirr pparaa pparg roraa tnfaip8l2b tnfaip8l2a pparda metrnla ppardb nr1d2a rorab nlrc3l

Set: negative regulation of defense response (GO:0031348)
